increased body length
Rattus norvegicus, Rat Genome Database, Mammalian Phenotype annotations

increased measure of the head and trunk (head, thorax and abdomen) in the rostral-caudal direction

Identifier: MP:0001257
Synonyms: increased length
Parent terms: is a abnormal body length; is a increased body size

Genes whose perturbation gives this phenotype (2):
- Mc4r (melanocortin 4 receptor): PMID:21527895
- Gper1 (G protein-coupled estrogen receptor 1): PMID:30354811
